# histone pre-mRNA stem-loop binding

Organism: Rattus norvegicus
Source: Gene Ontology annotations
Aspect: molecular function
Evidence codes: IBA biological aspect of ancestor; IEA electronic annotation; ISO sequence orthology; ISS sequence or structural similarity

Binding to a conserved stem-loop structure found in histone pre-mRNAs.

Genes annotated directly (3):
- Eri1 (exoribonuclease 1): enables, ISS; ISO
- Slbp (stem-loop histone mRNA binding protein): enables, IBA; IEA; ISO
- Slbpl (stem-loop binding protein like): enables, IBA

Identifier: GO:0071207
Parent terms: is a pre-mRNA binding
